Organism: Homo sapiens
Source: Harmonizome dataset GeneRIF Biological Term Annotations
Set type: biological term
Association: gene-biological term associations from literature-supported statements describing functions of genes
Measurement: association by literature curation

Genes (38):
AKT1, ASIP, CDKN2A, CEBPA, CFI, EPHA1, ERCC2, ERCC6, FANCC, FANCD2, FANCL, GHR, HRAS, IGF1, IGF1R, IGFBP3, MITF, MMP13, MMP2, MMP9, P2RX5, P2RX7, P2RY1, P2RY2, PIK3CA,
PTGER1, PTGS2, SMARCA2, TDG, TERT, TIMP1, TIMP2, TMC8, TP53, TRPV4, WNT5A, XRCC1, XRCC3

Gene set: nonmelanoma
